Organism: Mus musculus
Source: singleCellBase
Tissue: Skin

Markers, PMID 31213601 (3):
- Itgam (integrin alpha M)
- Mertk (MER proto-oncogene tyrosine kinase)
- Fcgr1 (Fc receptor, IgG, high affinity I)

Cell type: Phagocytes, Skin
Subtypes: Mononuclear phagocytes
Papers: Fcmr regulates mononuclear phagocyte control of anti-tumor immunity
